Relations of Homo sapiens LPCAT2 in curated interaction databases, through Pathway Commons

LPCAT2 interacts with ABHD17B (BioGRID) [PMID 33961781]; ADGRL1 (BioGRID) [PMID 33961781]; ARMC6 (BioGRID) [PMID 33961781]; ATP12A (BioGRID) [PMID 33961781]; ATP2B2 (BioGRID) [PMID 33961781]; BCAP31 (BioGRID) [PMID 34079125]; BSG (BioGRID) [PMID 33961781]; CA6 (BioGRID) [PMID 33961781]; CD83 (BioGRID) [PMID 33961781]; CREB3 (IntAct/BioGRID) [PMID 21516116]; CTDSP1 (BioGRID) [PMID 33961781]; DDRGK1 (BioGRID) [PMID 32807901]; EBP (IntAct/BioGRID) [PMID 32296183]; ECSIT (BioGRID) [PMID 33961781]; EFNA2 (BioGRID) [PMID 33961781]; EMB (BioGRID) [PMID 33961781]; ERGIC3 (IntAct/BioGRID) [PMID 32296183]; FAS (BioGRID) [PMID 34917906]; GPR182 (BioGRID) [PMID 33961781]; GTPBP3 (BioGRID) [PMID 33961781]; HEATR1 (BioGRID) [PMID 33961781]; HERC3 (BioGRID) [PMID 33961781]; HLA-DPA1 (BioGRID) [PMID 26186194, 33961781]; HMOX1 (BioGRID) [PMID 33961781]; HSD17B13 (IntAct/BioGRID) [PMID 32296183].
LPCAT2 interacts with IQCB1 (IntAct/BioGRID) [PMID 21565611]; ISLR (BioGRID) [PMID 33961781]; KCNJ6 (IntAct/BioGRID) [PMID 32296183]; KLRD1 (BioGRID) [PMID 33961781]; KLRG2 (BioGRID) [PMID 33961781]; LCLAT1 (BioGRID) [PMID 33961781]; LDLRAD1 (BioGRID) [PMID 33961781]; LMBR1L (BioGRID) [PMID 31073040]; METTL9 (BioGRID) [PMID 33961781]; MFSD14B (IntAct/BioGRID) [PMID 32296183]; MGARP (BioGRID) [PMID 33961781]; MTX1 (BioGRID) [PMID 33961781]; MVK (BioGRID) [PMID 35271311]; NDUFAF1 (BioGRID) [PMID 33961781]; NEUROG3 (BioGRID) [PMID 33961781]; NTRK1 (BioGRID) [PMID 25921289]; NUBP2 (BioGRID) [PMID 33961781]; OTULINL (BioGRID) [PMID 31056421]; PDGFRA (BioGRID) [PMID 33961781]; PLEKHA4 (BioGRID) [PMID 31091453]; POMK (IntAct/BioGRID) [PMID 32707033]; PPP4R3B (BioGRID) [PMID 33961781]; PRKN (BioGRID) [PMID 35509820]; PTCH1 (BioGRID) [PMID 33961781]; RAMP3 (BioGRID) [PMID 33961781].
LPCAT2 interacts with RETREG3 (IntAct/BioGRID) [PMID 32296183]; RHBDD1 (IntAct/BioGRID) [PMID 32296183]; RHOA (IntAct) [PMID 34591642]; RIGI (BioGRID) [PMID 32513696]; SEC61B (BioGRID) [PMID 32788342]; SEC62 (BioGRID) [PMID 34079125]; SLC22A9 (BioGRID) [PMID 33961781]; SLC39A10 (BioGRID) [PMID 33961781]; SLC39A4 (BioGRID) [PMID 33961781]; SLC39A6 (BioGRID) [PMID 33961781]; STAU1 (BioGRID) [PMID 36232890]; STK16 (BioGRID) [PMID 33961781]; SURF1 (BioGRID) [PMID 33961781]; SYP (BioGRID) [PMID 33961781]; TGOLN2 (BioGRID) [PMID 35696571]; TMEM25 (BioGRID) [PMID 26186194, 33961781]; TMEM9 (BioGRID) [PMID 33961781]; TMX3 (BioGRID) [PMID 33961781]; TNFSF8 (BioGRID) [PMID 33961781]; TSPAN15 (BioGRID) [PMID 33961781]; VMP1 (BioGRID) [PMID 33961781]; VSIG4 (BioGRID) [PMID 33961781].